# positive regulation of protein localization to cilium

Organism: Caenorhabditis elegans
Source: Gene Ontology annotations
Aspect: biological process
Evidence codes: IMP mutant phenotype

Any process that activates or increases the frequency, rate or extent of protein localization to cilium.

Genes annotated directly (1):
- grdn-1 (Girdin homolog): involved in, IMP PMID:27623382

Further genes annotated to more specific terms (2):
- bbs-8 (Tetratricopeptide repeat protein 8)
- T02G5.3 (EF-hand domain-containing protein)

Identifier: GO:1903566
Synonyms: up regulation of protein localization to cilium; up-regulation of protein localization to cilium; upregulation of protein localization to cilium
Parent terms: is a regulation of protein localization to cilium; is a positive regulation of protein localization
Regulates: positively regulates protein localization to cilium
Child terms with annotated genes: positive regulation of protein localization to ciliary membrane (2)
